# Malaria, Vivax

Organism: Homo sapiens
Source: Enrichr library DisGeNET
Set type: genes associated with a disease
Resource: https://www.disgenet.org

Genes (25):
- SALL1 (spalt like transcription factor 1)
- IL1B (interleukin 1 beta)
- GSTK1 (glutathione S-transferase kappa 1)
- AGRP (agouti related neuropeptide)
- IFNG (interferon gamma)
- IL4R (interleukin 4 receptor)
- IL4 (interleukin 4)
- HAMP (hepcidin antimicrobial peptide)
- GYPC (glycophorin C (Gerbich blood group))
- TOLLIP (toll interacting protein)
- ARTN (artemin)
- DHFR (dihydrofolate reductase)
- IL12RB1 (interleukin 12 receptor subunit beta 1)
- ANGPT2 (angiopoietin 2)
- ACKR1 (atypical chemokine receptor 1 (Duffy blood group))
- HPGDS (hematopoietic prostaglandin D synthase)
- VDR (vitamin D receptor)
- SLCO6A1 (solute carrier organic anion transporter family member 6A1)
- TUBA1B (tubulin alpha 1b)
- IL10 (interleukin 10)
- IL6 (interleukin 6)
- TNF (tumor necrosis factor)
- COIL (coilin)
- G6PD (glucose-6-phosphate dehydrogenase)
- DDX39B (DExD-box helicase 39B)
